Organism: Mus musculus
Source: miEAA, GO Annotations indirect mature

microRNAs (2):
mmu-let-7b-5p, mmu-miR-217-5p

microRNA set: regulation of translational initiation by eIF2 alpha phosphorylation (GO:0010998)
